# PD233312

Organism: Homo sapiens
Source: Probes & Drugs

Targets (10):
- NPSR1 (neuropeptide S receptor 1): biochemical pActivity 4.9
- MAPT (microtubule associated protein tau): biochemical pActivity 4.55
- AMPC: biochemical pActivity 4.15
- CYP3A4 (cytochrome P450 family 3 subfamily A member 4): biochemical pActivity 4.5
- CYP2D6 (cytochrome P450 family 2 subfamily D member 6 (gene/pseudogene)): biochemical pActivity 4.65
- CYP2C19 (cytochrome P450 family 2 subfamily C member 19): biochemical pActivity 6.05
- ALDH1A1 (aldehyde dehydrogenase 1 family member A1): biochemical pActivity 4.55
- CYP2C9 (cytochrome P450 family 2 subfamily C member 9): biochemical pActivity 4.95
- HPGD (15-hydroxyprostaglandin dehydrogenase): biochemical pActivity 5.3
- RORC (RAR related orphan receptor C): biochemical pActivity 4.85
